Organism: Rattus norvegicus
Source: Reactome, Enrichment Map gene sets
Note: members projected from human orthologs

Genes (1):
- Eef2 (eukaryotic translation elongation factor 2)

Pathway: Peptide chain elongation
Identifier: 10184441
